# NRF1

Organism: Homo sapiens
Source: Harmonizome dataset Pathway Commons Protein-Protein Interactions
Set type: interacting protein
Association: protein-protein associations from low-throughput or high-throughput protein-protein interaction data
Measurement: association by data aggregation

nuclear respiratory factor 1. This gene encodes a protein that homodimerizes and functions as a transcription factor which activates the expression of some key metabolic genes regulating cellular growth and nuclear genes required for respiration, heme biosynthesis, and mitochondrial DNA transcription and replication. The protein has also been associated with the regulation of neurite outgrowth. Alternative splicing results in multiple transcript variants. Confusion has occurred in bibliographic databases due to the shared symbol of NRF1 for this gene and for "nuclear factor (erythroid-derived 2)-like 1" which has an official symbol of NFE2L1. [provided by RefSeq, May 2014] (NCBI Entrez Gene Database, 4899)

Genes (2429):
PIGF, RCAN3, CBY1, TSEN54, CNP, CLASP2, DYNLT2B, SUCO, MPHOSPH6, ZNF658, GNB1L, PARP3, RNF145, NARF, SDCBP, SFMBT2, PDCL3, MPL, PEG10, C1orf35, DAW1, RPL19, RRP1, TMEM135, OPA1,
AXDND1, CYB5A, ARV1, CMAS, TANGO2, ZMYND12, NUP50, ISOC1, RFPL2, CCHCR1, VKORC1L1, ZNF84, KLHL11, LRPAP1, CHMP3, RENBP, RBM14, LAPTM4A, ITGA1, RBM12, SDCBP2, CEP104, UBA2, SNRNP70, YTHDF1,
ORC4, SINHCAF, TIMM21, KLHL35, PIP5K1B, TMEM131, ELOF1, GNG5, ZFP30, PAPSS1, EIF3E, SLC16A1, SYMPK, LIG3, YARS2, TFAP2B, NEFH, WNK3, SBF2, PIGH, RALBP1, BTRC, PDIA5, GNPTAB, RER1,
U2AF1L4, MED26, LSM4, RBM19, RXRB, AK3, ERRFI1, WDR45, TOP1, ALYREF, PDCD5, LONP1, FITM2, MED20, SAP30, B9D2, NAT9, FUT8, TRIT1, STRN4, CIAO3, HARS2, TMEM52, PITHD1, CFAP184,
SYNGR4, APLF, FZD4, PRR25, SEPSECS, EPS8, NACAD, COG6, PHAF1, CEP170, LSM14B, PCMTD1, POLR2A, TFE3, THRA, TADA2B, PKIB, APC2, KRCC1, SHBG, KLHL27, RANBP3, ZFP14, TUBB4B, NSUN2,
SUCLA2, UBE2D3, DESI1, BMERB1, PGRMC2, DDRGK1, RBMX2, TRMT2B, FGGY, GSS, RAD21, WAPL, CTNNBIP1, ALKBH4, RPLP1, LAGE3, HAUS8, SMYD4, GOPC, SUPT3H, RSL1D1, DCAF12, SFT2D1, TMEM120B, FNDC10,
RNF38, SENP2, CD99L2, NAA38, EXOSC10, NDRG3, S100A13, RBM23, SIVA1, VRK3, RETSAT, KATNIP, BLOC1S5, AARSD1, WDTC1, POLR3B, EHMT1, LRRC43, CHMP1A, GIT2, CNKSR3, ACIN1, SSB, NDUFAF4, CLOCK,
CHCHD4, DNAL1, DPY30, TRADD, ATG5, ASTN2, CDKN2D, SMC5, SPAST, TEDC1, ARF1, ANAPC7, URGCP, TMEM53, DOCK3, SLX4, C1orf53, TTC13, SPACA5B, TRIM46, CATSPERZ, IGFBP3, CHMP5, HSPA14, ECSIT,
CYTH2, HDAC2, DCUN1D2, ROCK1, PRPSAP1, EHD1, INTS13, EXOSC1, ZNF10, AK9, GDPGP1, SNAPC1, TRPC1, MORN1, PGP, ARMCX2, ZBTB4, YIPF5, DNAJB6, FBL, IPO9, HAUS3, PEG3, STAG1, C21orf58,
IFT80, RAPGEF6, SEC14L1, PACS2, PCIF1, NDUFA8, DUSP11, CEBPB, SYS1, ATAD3B, NMRK1, GSTM3, BBS9, ZNF461, SGMS1, WRN, TMEM115, RPL7L1, ESRP2, IFIT5, CDPF1, SNRPD2, HNRNPU, HSF4, ZNF554,
VPS26B, PGS1, RFXAP, GSTZ1, EPS15L1, FXR2, WIPI2, FBXO5, ADCY9, MKNK1, YY1AP1, ESCO1, WDR1, TAOK3, CTDSP1, LRRC14, SGTA, C10orf88, GOLGA8B, ZDHHC16, CASP2, P4HB, MCM4, MZT2B, NEK2,
ZBTB2, SAP18, C2CD3, TUBD1, NEK4, FXN, TMED5, GPANK1, CFDP1, TRUB1, RIOK2, WDR13, DDAH1, RPP30, DLL3, ASXL2, UROS, DUS3L, TARBP1, PPIF, TNKS2, BAG4, MKS1, MYH14, YEATS4,
RUNX2, PTPN20, TIMM13, SNX1, MIGA2, MLH3, GET1, ASCC1, UPF2, TPCN2, ACTB, ATXN7L3B, USP37, ZFR, MPC2, INTS6, IRF2BP2, KLHL22, POM121, ESRRA, MTRFR, NAA16, TPBGL, POLR1A, TIGD6,
STX2, ACADM, PSMA4, CNOT4, TNPO2, ZNF251, ELP1, SKIC3, FUNDC2, TIGAR, WARS2, RAB32, RSPH14, ZNF692, TIGD1, PARN, RRP9, ATP11A, PCYOX1, CACYBP, ABLIM2, CTSD, GID4, DAGLB, YTHDC1,
CBR1, RBM12B, COX15, MEAF6, DCUN1D1, GATAD2A, SLC22A5, UBE2K, ENDOV, EIF2AK1, ELOB, ZNF175, CEP120, SHC1, TMEM145, TSPAN12, ARPC5, ACYP2, CPSF1, TNFSF13, KDELR2, DYNLRB2, PI4K2B, CLN8, MMADHC,
CKS1B, MPDU1, B3GNT4, OSGIN2, SRPK1, SACS, RNF170, MED25, ABRAXAS1, SYP, EIF4E2, PUSL1, FNBP4, MSH5, TRMO, GPR180, PFN1, CIC, TXLNA, RAC1, ZNF800, KAT2A, ANXA5, RBBP7, PPM1F,
FANCL, ARHGEF39, ZDHHC12, LRRC42, EIF3K, PIP4P1, OAZ2, FZR1, GLB1, BTBD7, BCL6B, FKBP2, PPM1D, ARRB2, IBA57, ZNF551, CYTH1, C11orf71, DPYSL2, ZIM2, SCAMP3, SMG9, C1orf74, NF1, CENPN,
LPCAT1, GPSM2, URI1, EIF5B, PRRT3, RIDA, SMAP1, CDKAL1, SELENOI, FAM32A, HEATR5B, CDK19, ARL10, SDCCAG8, ARPC2, GIT1, RANBP1, MESP2, ZNFX1, TMBIM6, KDM8, CRY1, GTPBP10, LETM1, RBL2,
ARMC6, FBXL8, EEF1A1, FDPS, THAP5, LYRM2, CCDC89, ZNF747, CXXC1, RTCA, MXI1, ZNF449, SENP8, ATP6V0E2, SESN1, HSPD1, POFUT2, CHMP2A, IQCC, SCAND1, FANCA, CYB5R4, PRRC1, PGAP1, ZNF471,
RPA1, TAOK2, DYNC2I1, CCSER2, ERCC2, SMARCD3, GTSE1, RTL10, TERF2IP, CEP295, ZBTB49, LLGL1, SNX8, MEA1, HDHD2, UPF1, POLR1C, TMEM175, TXNDC9, RPA2, CCDC93, ZNF438, XRCC1, TBC1D7, CORO7,
ZNF740, CRIPT, RNF14, TFDP1, MGST3, DDX11, TSSC4, PLEKHA3, MRM1, ZNF174, ZNF736, B3GALT6, AP2M1, RAB14, ADAMTS13, EZH2, C14orf119, VDAC3, GPR19, SIRT4, PSTPIP2, GPRIN1, ABI1, SMARCB1, ATP5ME,
TMEM141, EVC, HUNK, GNS, ICMT, FKBPL, ADAT3, COX6C, RPS23, NDUFS6, SMARCA4, SARS1, BROX, HNRNPUL2, RELA, TCF25, PPP2R5C, NCKIPSD, SPG7, ZNF638, DDX56, SHMT2, TMTC2, EXOC8, ODC1,
GTF2A1, RFX1, DNAJC25, MTNAP1, TDP1, LRRC24, CNNM3, LSM7, RAB33B, ZBTB17, AMZ2, ALAS1, PRELID3A, PIGT, HBS1L, ANAPC16, RSPH3, BTF3, SORCS3, TGIF1, NOMO1, NUDT7, SHPRH, ZNF287, EIF2S1,
COPB2, MRS2, OSBPL6, MFSD8, IGFBPL1, GID8, CENPBD1P, FAM161A, ZNF787, CCNQ, KEAP1, RHD, SMARCC1, LUC7L, SRSF4, ZBED4, TOMM34, SIL1, INTS10, HSD17B4, KDM4A, WDR4, WNT5A, HMMR, TAF5,
ZNF484, CISD2, ARF6, DNM3, OCEL1, GTF2I, RAP1GDS1, MBD5, TSR3, ARFGAP3, MYPOP, TMED3, MROH6, SIRAL2, ARLN, GJA9, FOCAD, EPHX1, SMG6, ZBTB43, LINC02693, SLC25A3, EBAG9, DDIT3, TMEM184B,
GAK, PRC1, SLC36A4, OXSM, DNAAF1, PCCA, TBCB, MAP2K7, TBC1D25, ZNF610, MBOAT7, LINC02875, CIB1, CTPS1, RAB9B, UQCRFS1, CIZ1, ZNF33A, KLF13, SWI5, PRMT1, NAA10, NUP107, NFYA, ACAD9,
MORN5, ZNF445, NDUFB4, MAGED1, KIF26A, ZNF331, OTUD6B, ABHD14A, ZNF845, POP1, CCDC150, PARP6, VPS26C, ZNF8, ZYG11B, PAIP2, DOHH, ZNF582, SERF1A, FBXO15, RPP38-DT, SBF1, SNAP23, ZMAT5, SRRM1,
NAPSA, TAF4, UVSSA, ZNF770, HSPA4L, HINT1, TMED9, REEP4, TMEM237, DNAJC28, RAN, ABHD18, NDUFA11, HNRNPM, LEMD2, ZNF784, PPP1R10, ATP6V0D1, BYSL, MTHFD1, CRMP1, MED4, MAPK12, C19orf47, SOCS4,
BSG, MRNIP, COX18, TXNL1, TRIM59, ZNF843, PPP1R27, VPS8, ASNSD1, POP7, CDKL3, CSNK1G2, SRPRB, RGS19, RELL2, PVR, DNAI1, ADIPOR2, ELL, ACAT2, MEGF8, ARHGAP44, NADK, PKD1, DHRS7B,
POPDC1, MESD, PDE7A, CES4A, HEXIM2, PAICS, TM2D3, ENKUR, CCDC87, TSPYL5, OCIAD1, MCRS1, STK3, PDIA4, LDHA, TEX264, MMAA, NUDCD2, MYO9A, ZFYVE27, ERMAP, ASB8, ING2, SPOP, THOP1,
TTC34, ITGAE, AP1M1, TGDS, CDYL, MAST2, E2F6, RSBN1, SRSF10, PRKDC, ACOT13, ATAD3A, C9orf40, BRME1, PDRG1, SPTAN1, SCARB2, NEFM, ZBTB14, CCNE1, RPUSD1, ZNF146, TENT4A, PUS7L, PPP1R11,
DLX4, WDR5, TCF19, UFSP1, CEP63, DGKH, RGS20, RPS16, CBX5, HSF1, IP6K1, ZCCHC7, WAC, ATRN, LSR, ZNF652, EMD, SCO2, ZMYM6, PITPNB, TBC1D20, RNF4, GPATCH8, CD59, WWP1,
POLA1, SCAMP1, MGAT1, TMEM139, ODAD4, DHODH, PI4KA, DENND5A, SLC9A3, MAN2A2, NXT1, CFAP52, MKRN1, PCGF6, ODR4, ELP2, BORCS8, ETV5, PURG, C19orf67, MOK, GNAO1, KIF3A, EI24, PPDPF,
PIGA, NR1D1, CDC42SE2, PRKN, ZC3H3, STRADA, CCNT2, RPL36, JMY, SFXN2, MGA, GPD1L, RBM7, MSRA, POLR3K, POLI, GSR, TCAIM, NAPB, TMEM109, GOLGA2, NDUFB10, EIF4E, ZNF571, CHMP2B,
ARPC1A, KDM3A, RABL6, MECP2, UQCRC1, MRTFB, SLC30A4, MAPKAP1, ZNF180, UGGT2, C5orf24, MOB3A, DNAI4, RPL13A, GFPT1, PDCD2L, BAG1, TRAPPC13, GXYLT1, PKD2L2, CSNK2A1, CD27, KIF27, TAF6, SBDS,
ZBTB21, ZNF639, METTL22, CBX7, IP6K2, NAPA, PPP4R4, LRBA, YWHAH-AS1, UQCR11, PSPC1, TMEM161B, MARS2, RALGAPA2, FAM151B, APBB2, DCAF8, KIF4A, ZNF497, CFAP53, CIMIP6, PIAS4, ETFB, MBD1, AKIP1,
FAU, ALKBH5, IFNAR1, CCT5, BORCS7, IKZF2, TRIM23, EXOSC5, HDAC3, SLIRP-OT1, NDUFA12, EED, TOLLIP, PCDH9, BRD10, RAB5IF, VPS13A, PPFIA3, RPS21, DLGAP4, TMEM250, PYGL, AATF, MAP7D2, POLRMT,
SHMT1, NARS2, DLD, SMIM14, GMEB1, SPRTN, SYPL1, AKAP17A, KYAT3, GON4L, DNAH14, LPCAT3, EMSY, CSK, UXS1, DCAF1, GINM1, DEMA1, C18orf54, PALS2, JPH4, MTCH2, CXorf38, SLC16A13, WDR20,
IFT172, PAXIP1, SMAD4, ERI3, FCHO2, SLC35A4, TRAM1, LARP7, PNISR, SMYD3, GRSF1, ZMAT3, UNKL, SFI1, MESP1, GTF2F1, ACTN4, PDCD6, NAGK, L3MBTL1, DDX27, MLST8, SOS1, ARHGEF18, KIF5B,
TMEM65, STARD7, APC, PARD6B, PPP2CA, UNG, COX6A2, EIF1AX, PLA2G12A, OGA, STX12, RAB35, CHST12, CCDC86, COQ2, RAB1A, KLHL26, HSDL1, CASKIN2, RTL8A, ZBTB24, RETREG3, FIGNL1, DUSP22, GNPTG,
N4BP1, FSBP, DUSP14, PLCG1, BCKDHA, ZNF30, MTG1, PRRT2, MAD2L1, TSEN2, ALDOA, RAB8A, SSNA1, SEC61G, YIF1A, HLCS, TMEM187, CISD1, MED11, HMGN1, FOXO4, EID2, TYMP, SIRT6, CNTROB,
PGAM5, GARRE1, RAB1B, DSN1, TMCO6, RAB6B, BLOC1S2, UQCC5, AIRIM, AUH, CNPY4, CEP250, CDC42, NUDT15, SZRD1, MAP3K14, CC2D2B, RPS5, PLD1, PTCH1, GLRX3, RPS6KB1, GIGYF2, UBE2M, STX17,
ERI1, COQ10B, MAGED4, KCNN1, SEC61A2, KNL1, MKNK2, VDAC2, PLEKHJ1, CLPX, CLK3, FAM3A, RAB10, TRAPPC5, TUBGCP4, ARF4, ARMC7, NGLY1, DISP2, AGPAT5, IRF2BPL, NAA50, LINS1, ADAM10, CASK,
CLEC11A, NFX1, PWP1, PATZ1, CCNJL, MED18, VPS35, HEATR3, PPCS, SRR, ORC6, PPM1K, AURKB, TMEM9, TRMT2A, CRKL, CCS, ATAD1, ANKRD37, SAFB, GATD1, LRRC46, NKTR, RSL24D1, NR2C1,
SAMHD1, ZFP28, SETD4, GEMIN4, QPCTL, DPH6, HOXC6, SRD5A1, THNSL1, GPR101, RABIF, FADD, PCNT, PLEKHB2, PINK1, NAXE, POLR2I, IL17RD, PRP4K, ANKRD31, GRHPR, ARMH1, UBC, SRSF1, CARNMT1,
USO1, EGLN2, AP5S1, PCMTD2, KIFC1, ACTR8, ATM, FPGT, TPRA1, NFU1, UBXN7, IDE, SMC4, ALG12, GDPD1, ZNF232, RPRD2, ABCA3, MEF2A, KIFAP3, SPPL3, UTP23, ZNF611, PCBP2, SIRT5,
FGFR1OP2, MAGIX, LIPA, HASPIN, CHD3, SERTAD1, GFOD2, RRM2B, RPL5, UBN2, FKRP, CNTLN, PM20D2, TRMT61B, GARIN5A, PPRC1, KXD1, ZFP69B, C4orf46, CFAP418, UBE2N, TSLIG3A, TAX1BP3, WDR43, NCAN,
MSL2, CFAP410, PXDN, MBD6, SRRM2, COG2, CIRBP, WRNIP1, SGCA, ZNF706, EEF1AKMT1, RPL8, IRAK4, NDEL1, UBE4B, CDC7, ZRSR2, ENTREP2, NUSAP1, ZXDC, ACP1, CBX1, SPATA1, BLOC1S4, PLS1,
XRCC6, TXNDC11, RNF19B, RHEBL1, SLC2A11, STK25, TRIM62, ASB7, PHETA1, CCDC167, HRAS, DEDD2, ZFTRAF1, FSTL3, FIGN, P4HA1, CCDC43, ZC3H18, RBM17, MRPL36, ZSCAN32, CDCA2, MOCS2, POMT2, DYNLL1,
NPAT, TMED4, DHDDS, CMC1, HIRIP3, TAF1B, DHX9, AP1G2, AGO1, AURKA, C1orf50, EIF2S2, DHX34, GAA, COP1, SUMF2, SDHAF4, RTN3, ANAPC13, ENTPD6, MCRIP1, OIP5, NAMPT, ANGPTL6, ANAPC2,
PPA1, SRSF9, ZMYM1, CLASP1, FIGNL2, DNAJA3, SNX4, SLC35G1, MAP4K3, PARK7, ZNF324B, GTF2H4, RWDD2B, SET, BOP1, BASP1, MACF1, PPIA, HSPA9, RGS17, MLX, WDFY2, DNAH2, EID2B, NDST2,
MYH7B, MMS19, ALG8, BCAR1, ATP6V1D, SAFB2, PDXDC1, SLC37A4, ERLIN1, SFMBT1, ENOX1, MIS18A, UBE2D4, ZNF765, UBE2T, KIAA0586, PLOD3, ZNF280B, ZNF527, DALRD3, MYCBP2, SEC24C, SKA1, CDS2, SPTLC1,
SAYSD1, IGFLR1, DDX42, ATOH7, TRO, INTS11, ANLN, AIMP2, NDUFA6, SUSD6, LSS, MLLT3, DNAJC5, FBXW5, CCDC102B, EZH1, CD47, MBD4, INSIG2, MORF4L2, RAF1, BRD2, GTPBP8, PPP1CB, MMP17,
CD274, SLC35E3, VGF, IQCE, FAM227A, KARS1, FAM222B, HNRNPH1, MAPK7, KPNA1, KDM5C, MAP2, AKAP8, STAP2, TAF12, OSTF1, HEXIM1, ERGIC3, TIMM8B, LRRC27, PAQR8, RETREG2, DOCK9, NONO, UTP4,
NPRL3, PFDN1, ZNF540, NRTN, UBE2V1, ACD, ZSCAN18, ARHGAP45, REEP3, PTPN23, USF1, DYNLT1, LRIF1, CEP19, KANK3, SENP3, EIF4H, ATG10, VCF1, L3MBTL3, TOMM20, ATAT1, PTPN2, RPS9, USP21,
PI4K2A, CCDC171, SLU7, CHTF8, TMEM106C, HCRT, TEX30, PDCD4, MTRES1, HAUS6, MPG, CEP72, TFB2M, CBFB, PUDP, CIAO1, TSPAN14, TFG, DNAJB9, TTC7B, CCNI, TBC1D24, SNW1, EIF1, ACAP3,
PHF6, C1GALT1C1, DSTN, SLC35D1, HNRNPA1, PTPN4, DECR2, DDX41, DYNC1LI1, ELOVL4, MBD3, AEBP2, RPP38, TBCA, FKBP1A, LENG8, INTS3, HSP90AA1, SMIM11, NAP1L4, RAVER1, GPSM3, ALDH16A1, ZNF750, DTYMK,
TMEM41B, RPP14, WDR5B, TCP1, APBA3, CNST, CC2D1B, TMEM116, RHPN1, MIP, IPO11, ZNHIT1, CUTC, SGCB, EXT2, IMMP2L, U2AF2, ZNF473, FBXO48, INTS2, ZNF667, KANSL1, ZMYND19, SMIM7, DHX15,
TRAPPC1, FBXO31, RB1CC1, TMX1, CASZ1, ERICH1, ZNF674, CKLF, SPATA4, DDX3X, METTL15, CHTF18, ERCC6L, NICOL1, ZMAT2, PPP4R2, DAP, CNBP, MYO1F, ARSK, ZC4H2, TUBA1B, NAA25, SLC66A1, EIF5A,
POP4, BCAT1, SDHA, SHC4, ARSB, PIN4, RAB18, DAAM1, UBE3D, KLHL7, MAGED2, DCAF17, FBXL22, USP28, ZNF699, CHMP7, BCL2L12, SFR1, TRIO, TMEM63A, PCGF1, NBEAL1, AKIRIN2, MORC3, SRP54,
NEIL3, TRNAU1AP, CHKB, GNPAT, CDAN1, PRR14, NR1D2, SEC24D, SOCS1, HDAC4, MRPL14, C8orf48, MECR, SEC22C, PCNA, LSM2, ZNF33B, GABRB2, PPARGC1A, RAB6A, FLYWCH2, CLN5, TMEM106B, DNAJB12, RBKS,
PAQR4, MIB1, RAB4A, DST, MRPL12, KRI1, FSD1, PNMA8A, CBLL1, DMXL2, P3H1, NEIL2, VARS2, EMC10, TSLIG1, TSACC, CACUL1, LRCH3, WDR44, LRRC63, CLPTM1L, TRAPPC9, TBCD, CFAP206, PDCD6IP,
ACTR1A, PREB, WDSUB1, POLE4, MYO1D, TPR, LRRC20, PTK2, MRPL17, MAFG, FAM24B, OCLN, IRF3, UBAC2, VMA21, TMEM39A, ZNF71, PHF14, ZNF664, CCDC12, INTS5, PHF20, INTS7, MEPCE, ZNF28,
TIMM9, FIP1L1, EMC6, ZC2HC1C, TTLL5, PSAP, DNM1L, AVEN, ASB3, CBX2, DAZAP1, COMMD8, ZNF782, FBXL5, RPS12, SLC39A14, SCN3B, TMEM219, DDX39A, NT5DC1, ANAPC1, TOP1MT, APBB3, SNX32, CTDNEP1,
MEF2B, TSPAN3, GEN1, DOLPP1, ABCB10, TTLL9, CCDC181, MKKS, ASH1L, XPA, GALNT11, BCL7A, POLR2F, PELI1, PEX5L, PSMA2, HP1BP3, PACC1, UBR4, TMEM254, XPO7, CTDSPL2, MROH1, RABGGTA, SLC39A6,
PABIR2, CCNB1, NANP, BCCIP, OSTC, CYCS, IFT54, LRWD1, PCGF3, FMNL1, COPG1, HEMK2, TCTA, RNF139, EEIG1, CEP85, SLC60A2, XRCC2, GZF1, ABCF3, MRPL49, GABRB1, MAFF, RAB23, OTUD3,
ARL13B, SIT1, FBXO7, BCKDHB, GPR37, CCDC127, PRDX3, NDUFA3, SF3B2, TARS1, AP1S1, ZMYM5, NOMO2, ZNF565, PCSK4, RBFA, ZNF12, PTS, PRDM4, CDV3, OARD1, AFG3L2, PPAN, MAGI1, FAABTP,
DYNC1H1, REXO2, CHD2, TASOR2, ADM5, INPP4A, SNAP29, PABIR1, PSMC4, SRP68, DYRK1B, SPECC1L, TOMM7, GABPB1, RNF123, MBTD1, INPP5K, ZNF883, SS18L2, STARD13, CAB39, AIFM1, FYTTD1, COG1, DPF2,
GUCD1, SIAH1, MED9, ODAD1, VPS28, SPC24, C22orf23, OSER1, AFG2B, IFT122, KIF2A, GOLGA1, FBXO21, MCM2, PIGX, PLEKHA8, SNRK, RSU1, DKC1, RNGTT, KCTD9, OTUD5, FSD1L, PPP2R3B, VASH1,
SLTM, AP3B1, TDG, TRIM37, DNAJC13, SIRT7, CREM, KCNC3, CCT6A, AKR7A2, CNOT1, NBPF3, LSM1, RPL26L1, TAF7, NT5C3A, ARMC2, UNC13A, VAPA, FAM120A, TDP2, NUDT16L1, CCDC28B, ZNF248, CLP1,
NADSYN1, MRPL32, MYCBP, LYSMD3, ELMOD3, DIDO1, RPS29, ARL5A, C6orf136, MRPS25, TMEM38B, ZNF74, UIMC1, PPP5C, TOMM20L, BPNT1, CEP20, ZNF329, ADI1, SLC25A10, AIP, POT1, NOL7, ILKAP, SARS2,
APOLD1, RDM1, MATN1, NDUFV3, RBX1, CTBP1, ZNF576, HDIP1, GMEB2, BRSK1, IWS1, ATP5MJ, ATP6V1G1, D2HGDH, LENG1, FXYD3, MTHFSD, IPMK, PRDX5, ZNF852, STX3, RPS13, BBOF1, MEMO1, DTNBP1,
MRPS6, CDK10, ZNF322, PJA1, TPMT, ATF6B, MST1, ZNF771, HACL2, CYRIB, FBXO9, GLE1, CHAC2, E2F1, SPOCD1, UQCR10, USP12, FAAP20, EVI5, SRFBP1, ZNF391, PMS2, ROPN1L, ZNF524, PMS1,
HARS1, IZUMO4, AKT2, KIF18A, PFKFB4, MAN1B1, RNF130, SCAP, ZNF182, POLG2, KIAA0513, DUSP18, MTFMT, SIN3B, SLC25A51, TUBG1, JMJD4, SEH1L, RPUSD4, INPP5A, NIPA2, TOX2, FSAF1, BRK1, PRKAR2A,
BLTP2, MCM6, ZP3, PEX11G, ZNF518B, SUFU, PDZD11, SPTY2D1, GMCL1, CASTOR3P, CAPZA2, ERG28, ANKRD26, DNAJC3, YIPF2, PPP6C, B3GALNT2, STK38, DFFB, TMF1, SARM1, GRIPAP1, AMACR, EIF2D, INO80C,
PRPF39, PKMYT1, REEP6, SPPL2B, KDM1B, AFTPH, PSENEN, POU2F1, COX14, TRIM28, FAM219B, LIPT2, DPY19L2, LRRC58, RABGGTB, NR2C2AP, SIAH2, EDEM2, PPP6R1, STRN3, MRPL24, TM9SF2, CDC42BPB, TECR, AGPAT1,
RBBP4, SH3BGR, MVD, ZNF559, TMEM127, ANAPC15, WDR19, FBXO42, ZNF624, TMEM14C, LSM12, POMT1, ZNF701, EID1, RHOA, ATXN2L, CMC2, CPT1C, SLC30A5, NDFIP2, POLR2H, PPP1R7, SSH1, NF2, TPM1,
UQCRB, CSE1L, ZNF2, CSNK1A1, WDR62, SPAG8, ANGEL2, CNTNAP1, NELFB, CRYZL1, TRAM1L1, MMP25, NAPG, RALGAPB, PAM16, PCLO, NT5C, ZNF711, ARHGDIA, VPS4B, PPP1R12A, NDUFS8, ZNF428, LAMTOR4, SRSF11,
PDE8A, PTGR2, CCDC120, NBEA, MRPS12, KLHDC3, RNF8, SECTM1, PARP1, RNF5, FAM220A, ELP5, MSH2, ZFYVE16, RPL14, SPDL1, DCAF6, SCOC, CLCN5, KIF6, CPLANE2, ZFP1, PPTC7, GCLC, RAE1,
NOP2, ZNF286A, CHTOP, TRIM32, EML4, NUP35, FARSB, EEF1D, LAP3, ZNF705A, VHL, RALGDS, ZWINT, TRAPPC12, CFAP20DC, PPAT, U2AF1, CRK, RASSF1, FAM234B, ZSCAN30, RFXANK, USP10, CRTC1, ATP6V1C1,
ATP5PO, SNX7, ZC3H14, PER1, MIDN, ZNRD2, LMF1, SLC35B3, TMEM91, MYH10, PCMT1, ZNF285, RBM4B, SDHD, FASN, CENPS, XPO5, NUBP1, YWHAZ, BCL7B, BBS2, RNPS1, PUS3, UNC45A, PPP2R1A,
APEX2, UBA52, RUBCN, CREB1, TMEM143, MORF4L1, CSTF1, PILRB, CTU1, LRRC10B, MAPRE3, TP53BP2, SLC12A6, EXOG, BUB1, PHC3, PHF23, B9D1, HILPDA, GPBP1L1, MAPT, PHF12, A1BG, MRPL54, FDX2,
LIN37, TMEM14B, ERP29, RIPK2, PITX2, PTCD3, ZC3H15, ADCK5, GOLGA4, YWHAH, SYF2, GAREM1, CDK16, TMX3, THAP8, ARAF, MYBBP1A, DDX10, RTCB, PRAME, RPS6KA5, ARHGEF10, SSH2, SOS2, B4GALT5,
ATF5, SF3B1, NEUROD1, TUBB, SDR39U1, PIGP, RCBTB2, G3BP2, NOB1, IRS1, SCML1, INO80E, SLX4IP, PTMA, MTG2, ZCWPW1, DCPS, RNF24, CCNF, ATG7, IAH1, ARL3, TMEM170A, KMT2D, IFT70A,
VCF2, CCDC97, ZNF41, CSAD, HSDL2, ANAPC11, OS9, KATNA1, BCAT2, HERC4, CC2D1A, SOX12, FAM133B, VAPB, SCAF11, ZNF583, FLYWCH1, HOOK3, AKAP8L, UTP18, SLC3A2, COX5B, TDRP, GAPVD1, EXOSC6,
FAM47E, YIPF3, NSMCE3, TRMT112, HDLBP, CDKN2B, ADGRF3, TTLL12, NRBP1, PRRC2C, SEPTIN2, BTBD3, PSTK, WDHD1, KIF16B, GRPEL2, ENTPD5, GTF2E2, KANSL1L, SLC49A4, UCK1, NEGR1, ABCF1, NCAPD3, TMEM170B,
UTP20, TMEM70, BCAN, POLD1, MRPL10, APRT, GLIPR1L2, DNA2, TIA1, RABEP1, RNF19A, LIAT1, DPY19L1, GPAA1, LSM11, SDF4, TTBK2, GNPDA2, DONSON, SNRNP25, CCDC92, ZNF526, PHACTR4, ATPAF2, EIF4B,
KBTBD2, CATSPERD, SYCE2, ATP6V1F, GPATCH11, SLC27A3, SPRY4, TWF2, MINK1, TRPM7, RBAK, SLC44A2, EXOSC2, RPS6KA6, USP11, TUBG2, GTF3C1, QTGAL, CKS2, TRAPPC3, CDNF, CHORDC1, ABITRAM, CD320, KRR1,
SF3A2, SUV39H2, CDC34, SPICE1, SPAG6, RPL10, VPS13C, POC1A, DACT3, SAXO5, GSTK1, FMR1, KRTCAP2, TIPARP, SLC35A5, TMX4, SLC67A2, C2orf76, STPG2, TIMELESS, IL4I1, LFNG, PSMA3, NELFCD, SAMTOR,
PTBP1, CCT8, CENPI, FAM219A, MANEA, XRCC5, PLK4, USP39, CANT1, TBC1D8, PARD6A, DIP2A, EIF3L, C2orf15, SDHB, LRRIQ3, HSPA8, TBK1, STX18, NRN1, PNMA8B, FBXO46, C19orf81, ORMDL1, RPS19BP1,
KCTD13, VAMP2, SPRYD7, ZNF546, RBBP8, HDHD3, THOC3, DNAAF9, MCMBP, MRPL45, SERINC1, TBC1D10B, NUP62, SIRAL1, KCTD7, ABCD3, HSPE1, LGI4, DGKQ, NAE1, RNF149, CDK1, TDRD7, MMRN2, TSEN34,
SLC68A1, EEF1G, HGS, RFX2, LYPLA1, MRPS18B, SNX14, STUB1, JAK2, ZNF761, CSNK2B, COQ8A, ETFDH, USP22, DORIP1, DENND2B, PIKFYVE, NCOA5, MRGBP, BNIP3, MATCAP2, TUSC1, RAD23B, ARL16, ATP5MC2,
COQ3, MAP1LC3B, LYPLAL1, CCT3, CPNE1, TBC1D5, THBS2, CBY3, STX4, SLC25A6, CEP192, STIM2, SPG11, CDK2AP2, TMEM14A, C1QBP, STARD10, ZNF14, THAP7, PTGES3, DENND3, SVBP, ELP6, IMMT, RPUSD3,
CLIC4, CDT1, PRELID3B, SRC, RNH1, ZNF766, AQP11, METTL8, FRMD8, TMEM43, PGAM1, SMPD4, ENO1, PTTG1IP, HACD3, POLR3H, PDHB, TIMM29, NOTCH4, CNOT11, LYAR, POFUT4, LTO1, MED28, ATF7IP,
FAM120B, TCEANC, PATL1, STX1A, BCL10, ARL2BP, UBTD1, ZFAND2A, SH3BP5, CCNG2, ZMYM4, DAD1, MEX3B, DNAJB2, DBI, HINFP, PAGR1, C9orf163, SMC6, NAA40, DNMT1, CDC42EP4, ABHD5, ZNF483, NPM1,
HBP1, C15orf40, ITFG2, ATG2A, CZIB, BCLAF1, CATSPERE, CEP57L1, CCDC47, RTKN2, AKTIP, EPN3, RSF1, PRPF3, RAD50, TPX2, PELP1, PPME1, SPATS2, TENT5C, PTPRS, SCAMP4, TRIM39, AP4S1, VMAC,
SMAP2, GEMIN2, RNF32, TRMT11, BUB3, TPGS1, HSF2, GTF3A, ZNF281, EIF4G1, ERCC6, HYLS1, PGLS, CBR4, ANKRD13D, ZFAND3, TSPYL2, NOPCHAP1, CTNNA2, TOPORS, NPLOC4, CSDE1, IFT27, CARD8, MIMS2,
DDX39B, NEK8, SIKE1, STX7

Link: http://www.ncbi.nlm.nih.gov/gene/4899
